Regulator: mmu-miR-449a-5p
Species: Mus musculus
Database: RegNetwork

Targets (619):
Rnpepl1, Spcs2, Tmem176a, Ptpn2, Slc4a8, Thumpd1, Gpr101, Tm9sf3, Rab3c, Map3k11, Nedd4l, Grem2, Zcchc3, Acsl4, Rxrb, Crebrf, Ctla4, Mras, Cycs, Pnoc, D630008O14Rik, Pclo, Zer1, Mindy2, Ppt2,
Tns1, Cxcl12, Swt1, Rnf128, Arrb1, C1qtnf7, Dcx, Speg, P2ry2, Asb1, Casp2, Sfmbt2, Aff4, Snx1, Vamp2, Defb25, Tbc1d30, Rap1gds1, Gnaq, Kcnk3, Arid4a, Synj1, Fgd6, Irf2bp1, Mtus1,
Hdac9, Myo1g, Stac2, Raly, Fbxo33, Slc44a2, Lrrc52, Blmh, Cyb5rl, Cep128, Cga, Fut9, Scml2, Atp12a, Coil, Dixdc1, Adgrg2, B4galt2, Prkd1, Utp4, Snx12, Zfp593, Lhfpl4, Aph1a, Hmx3,
Ctdsp2, Rps6ka4, Fbln5, Dppa3, Mta2, Ap2s1, Nav1, Nceh1, Slc30a3, Itch, Sirt1, Arhgef10l, Ldha, Spr, Arpc1b, Grm7, Mmadhc, Slc38a5, B4galt4, Pkp4, Lman2l, Nf1, Pid1, Parm1, Stk38l,
Htr2c, Gmfb, Mpp2, Oprl1, Zdhhc16, Cntnap1, Cep15, Vcl, Anp32b, Evi5l, Neto1, Dennd5a, Lima1, Pacs1, Fam53c, Acsl1, Gpr85, Snw1, Thbs3, Tmem134, Mtcl3, Fut8, Zbtb39, Ndst1, Ankfy1,
Prpf40a, Eef2k, Xlr4b, Edil3, Igf2, Lonrf3, Il2rg, Atg4b, Dele1, Edn2, Rab11fip1, Coro1b, Tfrc, Calcr, Fndc3b, Nsun7, Arhgap1, Bax, Ankrd54, Stx17, Masp1, Serpinf2, Chmp7, Amer1, Dagla,
Cplx2, Myo1c, Cnot2, E2f3, Sgpp1, Ppp1r3c, Wscd2, Fcgr2b, Foxg1, Cntn2, Ergic1, Wasf1, Pafah1b2, Ccnd1, Foxn2, Camta1, Eea1, Snx4, Tmem150b, Slc6a17, Slc7a11, H2-Q7, Sbk1, Tmem184b, Invs,
Sar1a, Dab2ip, Mll2, Pip4p1, Acyp2, Cpxcr1, Ppp1cc, Notch2, Tpd52, Naa50, Lin28a, Slc12a2, Syt4, Lman1, Ncdn, Hmbox1, Met, Cnot4, A130010J15Rik, Zcchc17, Dvl2, Ddx39b, Ddx17, Vegfa, Rragc,
Oma1, Shkbp1, Itk, Maz, Eomes, Arhgap26, Map3k3, Oxsr1, Slc4a7, Sp2, Strn3, Ppp1r1c, Arl15, Plekhg3, Snx15, Tgif2, Ago4, Numbl, Vstm2b, Gabra3, Rnf4, Dmwd, Thnsl1, Rimbp3, Echdc3,
Fbxo4, Bcl11b, Slco3a1, Hcn3, Arhgap39, Ppp1r14b, Gigyf1, Mycn, Sack1h, Slc25a27, Igfbp3, Tfdp2, Peg10, Myh9, Prrg3, Eml5, Nrip3, Abcf2, Sox12, Ric8b, Scn2b, Fndc8, Gucy1b1, Inpp5a, Hspb6,
Pcnx3, Mgat4a, Il16, Atxn7l3, Matn2, Tcf12, Cfap141, Hnrnpul2, Dtl, Dguok, Chl1, Abcc5, Scn1a, Ccne2, Rgs17, Nudt13, Kcnd3, Zfp512, Mapk8ip1, Gm7932, Reln, Ret, B3gat3, Srpra, Mtcp1,
Letmd1, Vegfb, Yy1, Vcp, Ei24, Pip4p2, Klhdc8a, Jade2, Marcksl1, Mfap5, Mex3c, Atp6v1f, 5730455P16Rik, Efnb1, Ralgps2, Slc4a3, Sgf29, Erc1, Ptbp3, Atg9a, Tnrc6b, Nppa, Dll1, Igsf9, Insyn2b,
Svop, Wnt1, Lef1, Adcy1, Fam107a, Axl, Tbl1xr1, Csnk1g1, N28178, Cd53, Xirp2, Grin2b, Map1a, Taf5, Dmrtc1a, Hnf4a, Ppfia1, Gmnc, Stc1, Ahcyl2, Map2k1, Ppp1r16b, Tcta, Jag1, Zc3h4,
Slc8a1, Csnk1g3, Usp37, Rtn4rl1, Stk35, Galk2, Ahsa2, Iqgap3, Ptms, Celf6, Abtb3, Hk1, Cd79a, Stk11ip, Uhrf2, Figla, Ankrd52, Tsen54, Sema4b, Clcn3, Sgsm2, Polq, Vwa3b, Inhbb, Tmem231,
Gfm2, Cops4, Inpp5k, Bgn, Atoh1, Acsm5, Brk1, Ubp1, Ncoa3, Bzw2, Phf19, Ank3, Cracdl, Scmh1, Slc35g2, Otx1, Hook3, Cacna2d2, Hdac6, Rras, Dpysl4, Pdgfra, Rtf1, Atxn7, Cxcl17,
Abr, Zfp282, Vwa5b2, Sema4c, Ptpn1, Fkbp1b, Zfp207, Zfhx4, Pgm2, Slc27a4, Bcl2, Baz2a, Gpr158, Fbxo30, Ppp1r14d, Tmcc3, Rnf5, Satb2, Nrn1, Golph3l, Muc1, Neurod2, Ubr5, Nectin1, Tbc1d25,
Umod, BC003266, Vps39, Arid4b, Bcl6, Scrt1, Ttll3, Kcne5, Ca7, Zbtb4, Sec16a, Nfe2l1, Mxi1, Pigb, Coro1c, Adipor2, Tspyl1, Dnm1l, Jakmip1, Slc24a1, Ppp2r3a, Galnt7, Slc2a13, Glce, Ing5,
Usf1, Zcchc7, Celf3, 2510009E07Rik, Itsn1, Tslp, Csf1r, Foxj2, Ank2, Mtmr4, Dcaf7, Bdnf, Gnas, Speer4d, Shank3, Fbxo41, Limd2, Tmem164, Gpr22, Lamp2, Snx17, Ntrk3, Aqp8, Plod1, Notch1,
Elovl6, Akap6, Pitpnc1, Kcnh2, Adam22, Itga5, Clock, Rock1, Tlcd1, Prkacb, Anp32a, Tmed8, Rab43, Abcf3, Mims1, Zfp281, Ppp1r10, Zc3h12a, Ube2l3, Crhr1, Pknox2, Gas1, Add2, Cavin3, Serpine1,
Epha8, Gdap1l1, Slc7a2, Gnal, Mid1, Pkia, Rdh11, Palm3, Rcan3, Kitl, Frmd4a, Zfp644, Daam1, Lrrtm2, Nsd3, Nptx1, Ormdl3, Ppp6r3, Cdc25a, Ptpn4, Pou3f3, Nono, Cops7b, Lrrc28, Ppp2r5a,
Nrxn2, Aldoa, Snx30, Brpf3, Mcm3, Rarg, Calca, Cpeb3, Tgfbr3, Arhgap36, Foxp2, Mllt3, Ralgds, Lgi1, Edf1, C87414, Pgap4, Col12a1, Kmt2a, Fam167a, Vat1, Celf2, Actr1a, Sdhc, 4930523C07Rik,
Sox6, Tmem209, Cant1, Usp32, Ctnnd2, Mgat5b, Asic2, Eng, F2rl2, Fbxo9, Nsd1, Cacnb3, Cacna1e, Scn3a, Usp31, Podxl, Osgin2, Tmem255a, Tob2, Acaa2, Prss40, Fam76a, Onecut2, Grk6, 4930550C14Rik,
Bpifb6, Capn6, Prss50, Vegfd, Nos1, Zfp553, Dpp3, Rell2, Wwox, Trim11, Hycc2, Cuedc1, Thap2, Mtor, Nav3, Foxp1, Tgm1, Eno3, Dgkz, Gnao1, Syt1, Sema4f, Rpp30, Fat3, Acbd3,
Septin3, C1ql3, Ctnnd1, Cntnap2, Klf4, Zfp704, Pofut1, Rnf44, Metap1, Scn1b, Adam12, Ttc19, Etl4, Tek, Zmym4, Sclt1, Dbc1, Arid1a, Lzts3, Sidt1, Ppargc1b, Ppp1r11, Smim20, E2f5, Tanc2,
Elmod1, Cers6, Mtdh, Esrra, Ppp4r2, Myrip, Cdkn2c, Spats2l, Sidt2, Dcp1a, Hexa, Atmin, Pea15a, Aknaos, Zdhhc17, Tmem40, Dnmbp, Loxl3, Lgr4
